mitochondrial ATP synthesis coupled electron transport
Xenopus tropicalis, Gene Ontology annotations

The transfer of electrons through a series of electron donors and acceptors, generating energy that is ultimately used for synthesis of ATP, as it occurs in the mitochondrial inner membrane or chloroplast thylakoid membrane.

Identifier: GO:0042775
Parent terms: is a ATP synthesis coupled electron transport
Child terms with annotated genes: mitochondrial electron transport, NADH to ubiquinone (16); mitochondrial electron transport, succinate to ubiquinone (4); mitochondrial electron transport, ubiquinol to cytochrome c (9); mitochondrial electron transport, cytochrome c to oxygen (18)
Aspect: biological process
Evidence codes: IBA biological aspect of ancestor

Genes annotated directly (2):
- ndufb6 (NADH:ubiquinone oxidoreductase subunit B6): involved in, IBA
- ndufv3 (NADH:ubiquinone oxidoreductase subunit V3): involved in, IBA

Further genes annotated to more specific terms (45):
cox4i1, cox4i2, cox5a, cox5b, cox5b.2, cox6a1, cox6a2, cox6c, cox6cl, cox7a1, cox7a2, cox7a2l, cox7b, cox7c, cyc1, cycs, LOC100127750, me1, mt-co3, mt-cyb, mt-nd2, ndufa10, ndufa11, ndufa7, ndufa8,
ndufaf1, ndufb8, ndufb9, ndufc2, ndufs2, ndufs6, ndufs8, ndufv1, ndufv2, sdha, sdhaf2, sdhc, sdhd, uqcr10, uqcr11, uqcrb, uqcrfs1, uqcrh, uqcrq, XB5730115
